Organism: Rattus norvegicus
Source: Gene Ontology annotations
Aspect: cellular component
Evidence codes: IEA electronic annotation; ISO sequence orthology

Genes annotated directly (3):
- Kif3a: part of, IEA; ISO
- Kif3b: part of, IEA; ISO
- Kifap3 (kinesin-associated protein 3): part of, IEA; ISO

GO term: kinesin II complex
A complex consisting of two distinct motor subunits that form a heterodimer complexed with a third non-motor accessory subunit, the kinesin associated protein or KAP; the KIF3 heterodimer interacts via its C-terminal portion with KAP, which is thought to regulate the binding of the motor to cargo membranes.
Identifier: GO:0016939
Parent terms: is a kinesin complex
